# nonphotosensitive trichothiodystrophy 6

Organism: Rattus norvegicus
Source: Alliance of Genome Resources disease annotations
Evidence codes: IEA electronic annotation

A nonphotosensitive trichothiodystrophy that has material basis in homozygous or compound heterozygous mutation in the GTF2E2 gene on chromosome 8p12.

Associated genes (1):
- Gtf2e2 (general transcription factor IIE subunit 2): implicated via orthology, IEA based on GTF2E2 (Hsa)

Identifier: DOID:0111872
Synonyms: trichothiodystrophy-6; TTD6
Parent terms: is a autosomal recessive disease; is a nonphotosensitive trichothiodystrophy
